Organism: Escherichia coli K-12
Source: Gene Ontology annotations
Aspect: molecular function
Evidence codes: EXP inferred from experiment; IBA biological aspect of ancestor; IDA direct assay; IEA electronic annotation

Genes annotated directly (1):
- lacA: enables, EXP PMID:14009486; EXP PMID:4630409; IDA PMID:7592843; IEA; 1 more

GO term: galactoside O-acetyltransferase activity
Catalysis of the reaction: acetyl-CoA + a beta-D-galactoside = CoA + a 6-acetyl-beta-D-galactoside.
Identifier: GO:0008870
Parent terms: is a O-acetyltransferase activity
